# 20479250-TableS4

Organism: Homo sapiens
Source: Harmonizome dataset GeneSigDB Published Gene Signatures
Set type: PubMedID
Association: gene-PubMedID associations by PubMedID of publication reporting gene signature
Measurement: association by data aggregation

Genes (232):
MSX2, TCIM, HLA-DMB, MUC1, FXYD5, SERPINA3, GULP1, LEF1, FZD6, CAP2, TOX3, ENTPD3, CRAT, CEACAM6, ESR1, LDHB, IRS2, TMPRSS3, CDCP1, MNAT1, PTRH2, APPBP2, QSOX1, HLA-DQB2, RBPMS,
PRRC2C, CST4, MAP9, CISD1, PLCB4, SCGB1D2, ORC5, IGSF3, GPC4, KRT7, SMYD3, TLE1, ALDH5A1, HPGD, CCL5, TXN, CAPN2, H2AC25, LGALS3, SLC17A5, OXTR, PIK3R1, PITX1, PLOD2, SMG8,
NPAS2, UCP2, HOMER1, DDHD2, NAT1, OAS2, HLA-DMA, PDE4DIP, ATP6V0E1, PMP22, ICAM1, DOP1B, ASNS, CASP1, CTNND2, KAZN, HLA-B, KIF13B, ZFP36L1, TUBD1, DHX40, ENPP4, LTF, PAM, SH3BP4,
TCEAL9, GMDS, RAD21, ARHGDIB, CBS, PERP, EPHA3, MYO10, RAD51C, GPR137B, ID4, CTBP2, CBR3, RRAS2, RET, SORL1, LPXN, GOLM1, EIF2S3, CDV3, TNIK, NIBAN1, TFAP2A, ERAP2, TRAF5,
TACSTD2, SEPTIN6, NKX3-1, OAZ3, SPAG16, GALNT2, PFN2, ECHDC1, PLAT, PFKM, ZFP36L2, MET, H2AC8, FOXI1, ENTPD5, HMGCS2, C4B, RPS6KB1, RPL14, BEX3, CD74, PSMD12, GALNT7, KLF4, SDC2,
GLRX, C2CD2, EHF, ZC2HC1A, GNA14, MAFF, PPM1D, OGN, CALML5, ZBTB10, ABCA5, ATP1B1, PYCARD, PRRG4, LGALS9, NOD2, CRYBG1, PIK3R3, SQLE, LGALS8, MT1E, ARPP19, PLN, HSPA6, MYC,
SASH1, PDZK1IP1, IER3IP1, PDP1, SP140L, MAN1C1, H2BC21, PIGF, SRI, SNX7, GALNT10, PLAAT4, DTNA, TRIM2, LIMCH1, IQGAP2, CFB, DACH1, GAD1, YBX3, RAMP1, ENC1, EPHX1, H2AC19, ARNT2,
NEDD9, DHTKD1, CLMN, E2F5, AR, H2AC11, NOTCH2, DSP, GRB7, FMOD, RNFT1, SHANK2, CPE, ACSL5, SIK1, SCGB2A2, GRB14, BIRC3, BCL2, BTN3A3, KDELR3, THBD, EVL, PFDN4, LY75,
FGFR2, PPFIBP2, RLN2, MMD, BST2, SPTLC2, WASF3, SGCE, RRAGD, GINS2, SINHCAF, PSD3, PLA2G2A, CCT2, REEP1, TMSB15B, HSPA4L, REPS2, TPD52L1, WNT5A, AK4P3, GSTP1, CEACAM5, GLRB, ID2,
ADORA2A, TNFSF10, CGA, ZIM2, ALOX5, PSIP1, ERAP1

Study: PMID:20479250
Link: http://genesigdb.org/genesigdb/signaturedetail.jsp?signatureId=20479250-TableS4
